# Macular degeneration

Organism: Homo sapiens
Source: Human Phenotype Ontology gene annotations

A nonspecific term denoting degeneration of the retinal pigment epithelium and/or retinal photoreceptor cells of the macula lutea.

Genes with this phenotype in their diseases (68):
- AARS1 (alanyl-tRNA synthetase 1): Trichothiodystrophy (ORPHA:33364, occasional)
- ABCA4 (ATP binding cassette subfamily A member 4): severe early-childhood-onset retinal dystrophy (OMIM:248200); Stargardt disease (ORPHA:827, very frequent); age related macular degeneration 2 (OMIM:153800)
- ABCC6 (ATP binding cassette subfamily C member 6): pseudoxanthoma elasticum (OMIM:177850); autosomal recessive inherited pseudoxanthoma elasticum (OMIM:264800, 5/40)
- ALDH3A2 (aldehyde dehydrogenase 3 family member A2): Sjögren-Larsson syndrome (ORPHA:816, very rare); Sjogren-Larsson syndrome (OMIM:270200)
- ANO10 (anoctamin 10): Adult-onset autosomal recessive cerebellar ataxia (ORPHA:284289, frequent)
- APOE (apolipoprotein E): age related macular degeneration 1 (OMIM:603075, 18/20)
- ASAH1 (N-acylsphingosine amidohydrolase 1): Farber disease (ORPHA:333, occasional)
- ATXN7 (ataxin 7): spinocerebellar ataxia 7 (OMIM:164500); Spinocerebellar ataxia type 7 (ORPHA:94147, occasional)
- C1QTNF5 (C1q and TNF related 5): Late-onset retinal degeneration (ORPHA:67042, frequent)
- C9 (complement C9): age related macular degeneration 15 (OMIM:615591)
- CARS1 (cysteinyl-tRNA synthetase 1): Trichothiodystrophy (ORPHA:33364, occasional)
- CDH3 (cadherin 3): congenital hypotrichosis with juvenile macular dystrophy (OMIM:601553, 11/11); Hypotrichosis with juvenile macular degeneration (ORPHA:1573, very frequent)
- CEP78 (centrosomal protein 78): cone-rod dystrophy and hearing loss 1 (OMIM:617236, 3/3)
- CFH (complement factor H): age related macular degeneration 4 (OMIM:610698)
- CFHR1 (complement factor H related 1): age related macular degeneration 1 (OMIM:603075, 18/20)
- CFHR3 (complement factor H related 3): age related macular degeneration 1 (OMIM:603075, 18/20)
- CFI (complement factor I): age related macular degeneration 13 (OMIM:615439)
- CLN3 (CLN3 lysosomal/endosomal transmembrane protein, battenin): neuronal ceroid lipofuscinosis 3 (OMIM:204200)
- CNGB1 (cyclic nucleotide gated channel subunit beta 1): retinitis pigmentosa 45 (OMIM:613767, occasional)
- CNGB3 (cyclic nucleotide gated channel subunit beta 3): Stargardt disease (ORPHA:827, very frequent)
- COL18A1 (collagen type XVIII alpha 1 chain): Knobloch syndrome (ORPHA:1571, very frequent)
- CP (ceruloplasmin): Aceruloplasminemia (ORPHA:48818, frequent)
- CST3 (cystatin C): age related macular degeneration 11 (OMIM:611953)
- DBR1 (debranching RNA lariats 1): Trichothiodystrophy (ORPHA:33364, occasional)
- ELOVL4 (ELOVL fatty acid elongase 4): Stargardt disease (ORPHA:827, very frequent)
- ERCC2 (ERCC excision repair 2, TFIIH core complex helicase subunit): Trichothiodystrophy (ORPHA:33364, occasional)
- ERCC3 (ERCC excision repair 3, TFIIH core complex helicase subunit): Trichothiodystrophy (ORPHA:33364, occasional)
- FBLN1 (fibulin 1): FBLN1-related developmental delay-central nervous system anomaly-syndactyly syndrome (ORPHA:404451, frequent)
- FBLN5 (fibulin 5): macular degeneration, age-related, 3 (OMIM:608895, 9/19); Charcot-Marie-Tooth disease, demyelinating, IIA 1H (OMIM:619764, 3/14)
- FBN2 (fibrillin 2): macular degeneration, early-onset (OMIM:616118, 4/4)
- GRK1 (G protein-coupled receptor kinase 1): Oguchi disease (ORPHA:75382, occasional)
- GTF2E2 (general transcription factor IIE subunit 2): Trichothiodystrophy (ORPHA:33364, occasional)
- GTF2H5 (general transcription factor IIH subunit 5): Trichothiodystrophy (ORPHA:33364, occasional)
- GUCA1B (guanylate cyclase activator 1B): retinitis pigmentosa 48 (OMIM:613827)
- HMCN1 (hemicentin 1): age related macular degeneration 1 (OMIM:603075, 18/20)
- HYAL2 (hyaluronidase 2): Muggenthaler-Chowdhury-Chioza syndrome (OMIM:621063, 1/1)
- IFT140 (intraflagellar transport 140): short-rib thoracic dysplasia 9 with or without polydactyly (OMIM:266920, 2/11)
- IFT54 (intraflagellar transport 54): Senior-Loken syndrome 9 (OMIM:616629, 1/8)
- LIG3 (DNA ligase 3): mitochondrial DNA depletion syndrome 20 (mngie type) (OMIM:619780, 3/7)
- MPLKIP (M-phase specific PLK1 interacting protein): Trichothiodystrophy (ORPHA:33364, occasional)
- PAK2 (p21 (RAC1) activated kinase 2): Knobloch syndrome (ORPHA:1571, very frequent)
- PAX2 (paired box 2): renal coloboma syndrome (OMIM:120330, occasional)
- PITPNM3 (PITPNM family member 3): cone-rod dystrophy 5 (OMIM:600977)
- PPT1 (palmitoyl-protein thioesterase 1): neuronal ceroid lipofuscinosis 1 (OMIM:256730)
- PRCD (photoreceptor disc component): retinitis pigmentosa 36 (OMIM:610599)
- PROM1 (prominin 1): Stargardt disease (ORPHA:827, very frequent); retinitis pigmentosa 41 (OMIM:612095, 6/6); Stargardt disease 4 (OMIM:603786)
- PRPF31 (pre-mRNA processing factor 31): retinitis pigmentosa 11 (OMIM:600138, occasional)
- PRPF4 (pre-mRNA splicing tri-snRNP complex factor PRPF4): retinitis pigmentosa 70 (OMIM:615922, 4/5)
- PRPH2 (peripherin 2): Stargardt disease (ORPHA:827, very frequent)
- RAX2 (retina and anterior neural fold homeobox 2): cone-rod dystrophy 11 (OMIM:610381); age related macular degeneration 6 (OMIM:613757)
- RLBP1 (retinaldehyde binding protein 1): Bothnia retinal dystrophy (ORPHA:85128, frequent); Bothnia retinal dystrophy (OMIM:607475)
- RNF113A (ring finger protein 113A): Trichothiodystrophy (ORPHA:33364, occasional)
- RP1L1 (RP1 like 1): retinitis pigmentosa 88 (OMIM:618826, 1/1)
- RPGR (retinitis pigmentosa GTPase regulator): macular degeneration, X-linked atrophic (OMIM:300834)
- RPGRIP1 (RPGR interacting protein 1): cone-rod dystrophy 13 (OMIM:608194, 15/15)
- SAG (S-antigen visual arrestin): Oguchi disease (ORPHA:75382, occasional)
- SCAPER (S-phase cyclin A associated protein in the ER): intellectual developmental disorder and retinitis pigmentosa; IDDRP (OMIM:618195)
- SEMA4A (semaphorin 4A): cone-rod dystrophy 10 (OMIM:610283)
- SPG11 (SPG11 vesicle trafficking associated, spatacsin): hereditary spastic paraplegia 11 (OMIM:604360)
- TARS1 (threonyl-tRNA synthetase 1): Trichothiodystrophy (ORPHA:33364, occasional)
- TTC8 (tetratricopeptide repeat domain 8): retinitis pigmentosa 51 (OMIM:613464)
- UBAP1L (ubiquitin associated protein 1 like): Zeitz-Han retinal dystrophy (OMIM:621558, 2/2)
- UNC119 (unc-119 lipid binding chaperone): cone-rod dystrophy 24 (OMIM:620342, 1/1)
- VWA8 (von Willebrand factor A domain containing 8): retinitis pigmentosa 97 (OMIM:620422, 11/11)
- XYLT1 (xylosyltransferase 1): autosomal recessive inherited pseudoxanthoma elasticum (OMIM:264800, 5/40)
- XYLT2 (xylosyltransferase 2): autosomal recessive inherited pseudoxanthoma elasticum (OMIM:264800, 5/40)
- ZFYVE26 (zinc finger FYVE-type containing 26): hereditary spastic paraplegia 15 (OMIM:270700)
- ZNF513 (zinc finger protein 513): retinitis pigmentosa 58 (OMIM:613617, 4/4)

Further genes annotated to more specific terms (38):
- RHO (rhodopsin)
- EPG5 (ectopic P-granules 5 autophagy tethering factor)
- NMNAT1 (nicotinamide nucleotide adenylyltransferase 1)
- PCYT1A (phosphate cytidylyltransferase 1A, choline)
- WDR19 (WD repeat domain 19)
- EFEMP1 (EGF-like fibulin extracellular matrix protein 1)
- ATF6 (activating transcription factor 6)
- NRL (neural retina leucine zipper)
- YARS1 (tyrosyl-tRNA synthetase 1)
- AIPL1 (AIP like 1 HSP90 co-chaperone)
- BBS5 (Bardet-Biedl syndrome 5)
- DRAM2 (DNA damage regulated autophagy modulator 2)
- DHX38 (DEAH-box helicase 38)
- BEST1 (bestrophin 1)
- HLA-A (major histocompatibility complex, class I, A)
- GUCA1A (guanylate cyclase activator 1A)
- GBA1 (glucosylceramidase beta 1)
- SLC6A6 (solute carrier family 6 member 6)
- NR2E3 (nuclear receptor subfamily 2 group E member 3)
- ARL2BP (ARF like GTPase 2 binding protein)
- RDH5 (retinol dehydrogenase 5)
- HK1 (hexokinase 1)
- MAPKAPK3 (MAPK activated protein kinase 3)
- SIX6 (SIX homeobox 6)
- OTX2 (orthodenticle homeobox 2)
- MERTK (MER proto-oncogene, tyrosine kinase)
- LZTFL1 (leucine zipper transcription factor like 1)
- GUCY2D (guanylate cyclase 2D, retinal)
- PLK4 (polo like kinase 4)
- CNNM4 (cyclin and CBS domain divalent metal cation transport mediator 4)
- FSD1L (fibronectin type III and SPRY domain containing 1 like)
- CFAP418 (cilia and flagella associated protein 418)
- RP9 (RP9 pre-mRNA splicing factor)
- SAMD7 (sterile alpha motif domain containing 7)
- RS1 (retinoschisin 1)
- TNFRSF11B (TNF receptor superfamily member 11b)
- SH3BP2 (SH3 domain binding protein 2)
- KCNV2 (potassium voltage-gated channel modifier subfamily V member 2)

Identifier: HP:0000608
Parent terms: is a Retinal degeneration; is a Abnormal macular morphology
Child terms with annotated genes: Macular atrophy (50); Cystoid macular degeneration (4)
